white fat cell differentiation
Homo sapiens, Harmonizome dataset GO Biological Process Annotations 2025

The process in which a relatively unspecialized cell acquires specialized features of a white adipocyte, an animal connective tissue cell involved in energy storage. White adipocytes have cytoplasmic lipids arranged in a unique vacuole. (Gene Ontology, GO_0050872)

Link: http://amigo.geneontology.org/amigo/term/GO:0050872
Set type: biological process
Association: gene-biological process associations from curated gene annotations
Measurement: association by literature curation

Genes (7):
- ADIG (adipogenin)
- CTBP1 (C-terminal binding protein 1)
- CTBP2 (C-terminal binding protein 2)
- FFAR4 (free fatty acid receptor 4)
- PER2 (period circadian regulator 2)
- PPARG (peroxisome proliferator activated receptor gamma)
- SIRT1 (sirtuin 1)
